Disease: schistosomiasis
Species: Drosophila melanogaster
Database: Alliance of Genome Resources disease annotations
Description: A parasitic helminthiasis infectious disease that involves infection of the intestine, urinary tract, skin, liver and spleen caused by multiple species of the trematode fluke of the genus Schistosoma. The symptoms include fever, chills, nausea, abdominal pain, diarrhea, malaise, myalgia, liver and spleen enlargement, rash and hematuria.
Identifier: DOID:1395
Synonyms: bilharziases; Bilharziasis; Katayama Fever; schistosomiases
Parent terms: is a fasciolopsiasis
Child terms with annotated genes: intestinal schistosomiasis (1); urinary schistosomiasis (1)
Evidence codes: IEA electronic annotation

Associated genes (3):
- CG43366 (uncharacterized protein): implicated via orthology, IEA based on SERPINF1 (Hsa)
- l(1)10Bb (lethal (1) 10Bb): marker via orthology, IEA based on Bud31 (Rno)
- Spn85F (Serpin 85F): implicated via orthology, IEA based on SERPINF1 (Hsa)

Further genes annotated to more specific terms (2):
- Stat92E (Signal-transducer and activator of transcription protein at 92E)
- hh (hedgehog)
